nemaline myopathy 11
Mus musculus, Alliance of Genome Resources disease annotations

A nemaline myopathy characterized by onset of slowly progressive muscle weakness in the first decade of life that has material basis in homozygous or compound heterozygous mutation in the MYPN gene on chromosome 10q21.

Identifier: DOID:0110933
Synonyms: CMYO24; CMYP4; congenital myopathy 24; MYPN-related myopathy; NEM11; nemaline myopathy 11, autosomal recessive
Parent terms: is a autosomal recessive disease; is a nemaline myopathy
Evidence codes: IEA electronic annotation; TAS traceable author statement

Associated genes (1):
- Mypn (myopalladin): implicated, TAS (Mypn<tm1.1Epu>) PMID:28017374 | implicated via orthology, IEA based on MYPN (Hsa)
